Organism: Bos taurus
Source: Gene Ontology annotations
Aspect: biological process
Evidence codes: IBA biological aspect of ancestor; IEA electronic annotation; ISS sequence or structural similarity

Genes annotated directly (6):
- DYRK1A (dual specificity tyrosine phosphorylation regulated kinase 1A): involved in, IBA; IEA
- FAM120A (family with sequence similarity 120 member A): involved in, IEA; ISS
- HABP4 (hyaluronan binding protein 4): involved in, IBA; IEA
- PIK3R1 (phosphoinositide-3-kinase regulatory subunit 1): involved in, ISS
- RBM22 (RNA binding motif protein 22): involved in, IEA; ISS
- ZPR1 (ZPR1 zinc finger): involved in, ISS

Genes annotated directly: involved in, IEA (5):
ERN1, HNRNPLL, RBM20, SETX, SLC38A2

Further genes annotated to more specific terms (9):
CELF3 DAZAP1 NCBP1 NUP98 RBMXL2 RPS6KB1 SNW1 THRAP3 TRA2B

GO term: positive regulation of RNA splicing
Any process that activates or increases the frequency, rate or extent of RNA splicing.
Identifier: GO:0033120
Parent terms: is a positive regulation of gene expression; is a regulation of RNA splicing
Regulates: positively regulates RNA splicing
Child terms with annotated genes: positive regulation of mRNA splicing, via spliceosome (9)
